Organism: Drosophila melanogaster
Source: FlyBase phenotype annotations (phenotypic class, or the anatomical structure affected)

Genes whose perturbation gives this phenotype (5):
- Chi (Chip): Chi<e5.5> PMID:17276922
- ct (cut): ct<C145> (somatic clone) PMID:17276922; ct<db3> PMID:17276922
- mam (mastermind): mam<k1514> PMID:17220884
- TkR99D (Tachykinin-like receptor at 99D): TkR99D<RNAi.UAS> (chemical conditional) PMID:19625621
- tup (tailup): tup<isl-1> (somatic clone) PMID:17276922; tup<1> PMID:17276922

Phenotype: antennal lobe glomerulus DM1
Dorso-medial glomerulus of the adult antennal lobe. It lies dorsal to glomerulus DM4 and medial to glomerulus DP1m. It is larger in females than males (Grabe et al, 2016).
Identifier: FBbt:00003975
Synonyms: antennal glomerulus DM1
Parent terms: is a adult olfactory antennal lobe glomerulus
